Organism: Rattus norvegicus
Source: miEAA, GO Annotations indirect mature

microRNAs (2):
- rno-miR-132-3p
- rno-miR-212-3p

microRNA set: mitochondrial transcription factor activity (GO:0034246)
